Organism: Mus musculus
Source: miEAA, GO Annotations indirect mature

microRNAs (34):
- mmu-miR-1199-5p
- mmu-miR-122-5p
- mmu-miR-129-1-3p
- mmu-miR-129-2-3p
- mmu-miR-133a-3p
- mmu-miR-139-5p
- mmu-miR-1896
- mmu-miR-1933-3p
- mmu-miR-1946a
- mmu-miR-1a-3p
- mmu-miR-210-3p
- mmu-miR-24-3p
- mmu-miR-298-5p
- mmu-miR-3074-2-3p
- mmu-miR-3077-3p
- mmu-miR-30e-5p
- mmu-miR-3106-5p
- mmu-miR-34b-5p
- mmu-miR-362-5p
- mmu-miR-369-3p
- mmu-miR-374b-5p
- mmu-miR-425-5p
- mmu-miR-466b-3p
- mmu-miR-466c-3p
- mmu-miR-466p-3p
- mmu-miR-546
- mmu-miR-665-3p
- mmu-miR-687
- mmu-miR-706
- mmu-miR-709
- mmu-miR-743a-3p
- mmu-miR-743b-3p
- mmu-miR-7b-5p
- mmu-miR-804

microRNA set: mitochondrial transmembrane transport (GO:1990542)
